HP_SHORT_COLUMELLA
Homo sapiens, MSigDB 2026.2.Hs, Human Phenotype Ontology

Short columella. Reduced distance from the anterior border of the naris to the subnasale. [PMID:19152422]

Exact source: HP:0002000

Members (36):
KMT2D NALCN NAA10 NOS3 ERF MAB21L1 DNMT3A CREBBP KCTD1 ACTB LMBR1 ALX3 EP300 MBD5 TWIST1 ASXL3 CNTNAP2 ARSL AHDC1 THOC2 CTCF TAF4 ELFN1 CHST14 SHH
B3GLCT FILIP1 ACTG1 CENPF KDM6A THUMPD1 MAN2C1 KCNH1 SCNM1 PPP2R3C KMT2A
